Organism: Homo sapiens
Source: Harmonizome
Sets of proteins targeted by drugs by data aggregation

## [ALA1,12,AIB3,GLN10,HARG11,TRP14,ARG19]PTH-(1-21)-NH2 (HUMAN)
Genes: PTH1R

## SAG1.3
Genes: FZD6

## PROPOXYPHENE HYDROCHLORIDE
Genes: OPN4, OPRM1

## COMPOUND 130 [PMID: 29157600]
Genes: SUCNR1

## MK 6892
Genes: HCAR2

## TGFΒ3
Genes: TGFBR2

## COMPOUND 9N [PMID: 23084894]
Genes: GRM1

## COMPOUND 5128535
Genes: GPR27

## [TRP23,TYR36]PTHRP-(1-36)-NH2 (HUMAN)
Genes: PTH2R, PTH1R

## CCK-4
Genes: CCKBR

## MAB-425
Genes: EGFR

## GSK-2339345
Genes: XK

## PANCREATIC PROTEOLYTIC ENZYMES
Genes: CDH1, PTHLH, HGF, ITGB2

## MS432
Genes: MAP2K2, MAP2K1

## MULTI-NEO-EPITOPE VACCINE OSE 2101
Genes: MAGEA2, MAGEA3, ERBB2, TP53

## ESTROGENS, ESTERIFIED
Genes: ESR2, ESR1

## [ALA1,12,AIB3,GLN10,HARG11,TRP14,ARG19]PTH-(1-34)-NH2
Genes: PTH1R

## ACECLOFENAC
Genes: COX8A, PTGS2, CYP2C9

## CIS-1,2-CYCLOPROPANEDICARBOXYLIC ACID
Genes: SUCNR1

## MELANOMA ANTIGEN RECOGNIZED BY T-CELLS 1
Genes: HMGB1, CSF2

## COMPOUND 30 [PMID: 21757343]
Genes: GRM5

## GUANOSINE-5'-TRIPHOSPHATE
Genes: P2RY4

## MNK1 INHIBITOR
Genes: MKNK1, MKNK2

## ANTI-TIGIT MONOCLONAL ANTIBODY ASP8374
Genes: TIGIT

## YTTRIUM Y 90 EPRATUZUMAB
Genes: CD22

## COMPOUND 3K [PMID: 28688274]
Genes: PKM

## SAN-300
Genes: ITGA1, ITGB1

## CAROTEGRAST
Genes: ITGA4

## CHLOROTHIAZIDE
4H-1,2,4-benzothiadiazine 1,1-dioxide in which the hydrogen at position is substituted by chlorine and that at position 7 is substituted by a sulfonamide group. A diuretic, it is used for treatment of oedema and hypertension. (Chemical Entities of Biological Interest Ontology, CHEBI_3640)
Genes: HMGCS2, SLC12A3, CA4, CA2, CA1, KCNMA1

## N4-PHENYLETHOXYCYTIDINE-5'-TRIPHOSPHATE
Genes: P2RY4


Collection: DGIdb Drug Targets 2026
